# hyperthyroidism

Organism: Mus musculus
Source: Rat Genome Database disease ontology annotations
Evidence codes: IMP mutant phenotype; ISO sequence orthology

A thyroid gland disease that involves an over production of thyroid hormone.

Genes annotated directly (179):
- Acadm: ISO from ClinVar PMID:11346377
- Acads: ISO from ClinVar PMID:19800078
- Acadsb: ISO from ClinVar PMID:28492532
- Acadvl (acyl-Coenzyme A dehydrogenase, very long chain): ISO from ClinVar PMID:14517516
- Adipoq (adiponectin, C1Q and collagen domain containing): ISO PMID:17161219
- Aire: ISO from ClinVar PMID:18682433
- Alb: ISO from ClinVar PMID:12099390
- Alms1: ISO from ClinVar PMID:25741868
- Ank2: ISO from ClinVar PMID:25650408
- Ankzf1: ISO from ClinVar PMID:28492532
- Ano5: ISO from ClinVar PMID:21186264
- Anxa1: ISO PMID:9022675
- Anxa2: ISO PMID:9022675
- Anxa5: ISO PMID:9022675
- Apc: ISO from ClinVar PMID:1316610
- Apoa1 (apolipoprotein A-I): ISO PMID:1466661
- Apoa2: ISO PMID:1466661
- Apoc3: ISO PMID:8429259
- Aqp1: ISO from CTD PMID:12621104
- Atm: ISO from ClinVar PMID:17344846
- Atp7b: ISO from ClinVar PMID:10453196
- Bdh1: ISO PMID:3422549
- Blm: ISO from ClinVar PMID:25741868
- Bmpr1a: ISO from ClinVar PMID:22703879
- Brca1: ISO from ClinVar PMID:25741868
- Brca2: ISO from ClinVar PMID:25741868
- Brip1: ISO from ClinVar PMID:16280053
- Cab39: ISO PMID:18669938
- Cacna1a (calcium channel, voltage-dependent, P/Q type, alpha 1A subunit): ISO from ClinVar PMID:16325861
- Card11: ISO from ClinVar PMID:17576681
- Cartpt: ISO from CTD PMID:12395121
- Casp3: ISO PMID:17394799
- Casr: ISO from ClinVar PMID:28492532
- Cat: ISO PMID:19914224; ISO from CTD PMID:23391542
- Cd40: treatment, IMP PMID:16756463
- Cdh1: ISO from ClinVar PMID:20921021
- Cdkn2a: ISO from ClinVar PMID:10070944
- Cebpa: ISO from ClinVar PMID:14726504
- Chek2: ISO from ClinVar PMID:10617473
- Cln8: ISO from ClinVar PMID:28492532
- Clpb: ISO from ClinVar PMID:25597511
- Col11a2: ISO from ClinVar PMID:15922184
- Col12a1: ISO from ClinVar PMID:25741868
- Col17a1 (collagen, type XVII, alpha 1): ISO from ClinVar PMID:16199547
- Col1a1 (collagen, type I, alpha 1): ISO from ClinVar PMID:11113887
- Col1a2: ISO from ClinVar PMID:21520333
- Col3a1: ISO from ClinVar PMID:20301667
- Col4a1: ISO from ClinVar PMID:17078022
- Col5a1: ISO from ClinVar PMID:19344236
- Col5a2: ISO from ClinVar PMID:28492532
- Col6a3: ISO from ClinVar PMID:28492532
- Cp (ceruloplasmin): ISO PMID:18210749
- Cs: ISO PMID:15817832
- Ctnna1: ISO from ClinVar PMID:28492532
- Ctsl: ISO PMID:19777444
- Cubn: ISO from ClinVar PMID:25741868
- Dicer1: ISO from ClinVar PMID:19556464
- Dmd (dystrophin, muscular dystrophy): ISO from ClinVar PMID:25741868
- Dnajb6 (DnaJ heat shock protein family (Hsp40) member B6): ISO from ClinVar PMID:17576681
- Dnmt1 (DNA methyltransferase 1): ISO from ClinVar PMID:28492532
- Dnmt3a (DNA methyltransferase 3A): ISO from ClinVar PMID:28492532
- Dsg2: ISO from ClinVar PMID:23861362
- Dsp: ISO from ClinVar PMID:25741868
- Duox2: ISO from ClinVar PMID:25741868
- Dync1h1: ISO from ClinVar PMID:28492532
- Elp1 (elongator complex protein 1): ISO from ClinVar PMID:28492532
- Eno3: ISO from ClinVar PMID:25741868
- Fanca: ISO from ClinVar PMID:25741868
- Fancg: ISO from ClinVar PMID:25741868
- Fbn1: ISO from ClinVar PMID:24033266
- Fbn2: ISO from ClinVar PMID:28492532
- Flna: ISO from ClinVar PMID:25741868
- Fpr1: ISO from ClinVar PMID:28492532
- Gaa: ISO from ClinVar PMID:18414213
- Gabra1: ISO from ClinVar PMID:28492532
- Gfer: ISO from ClinVar PMID:25741868
- Gins1: ISO from ClinVar PMID:28492532
- Gjb2: ISO from ClinVar PMID:10204859
- Gpx1: ISO from CTD PMID:19914224; ISO PMID:19914224
- Gsr: ISO from CTD PMID:19914224 | treatment, ISO PMID:25242845
- H1f4 (H1.4 linker histone, cluster member): ISO from ClinVar PMID:23945933
- H2-Ab1: susceptibility, ISO PMID:17194971
- Hars1: ISO from ClinVar PMID:28492532
- Hmox1: treatment, ISO PMID:23623788
- Igf1r: ISO PMID:17447016
- Il10: IMP PMID:21474590; ISO PMID:24534949
- Itgam: ISO from ClinVar PMID:16199547
- Itgb2: ISO from ClinVar PMID:28492532
- Kcnq1 (potassium voltage-gated channel, subfamily Q, member 1): ISO from ClinVar PMID:10560595
- Kcnq2: ISO from ClinVar PMID:25741868
- Kdm1a: ISO from ClinVar PMID:25741868
- Kdm5c: ISO from ClinVar PMID:25741868
- Kif11: ISO from ClinVar PMID:28492532
- Kit: ISO from ClinVar PMID:25741868
- Lrba: ISO from ClinVar PMID:28492532
- Lrsam1: ISO from ClinVar PMID:25741868
- Lzts1: ISO from ClinVar PMID:28492532
- Map2k1: ISO from ClinVar PMID:17366577
- Map2k2: ISO from ClinVar PMID:17366577
- Mb: ISO PMID:25098716
- Mccc2: ISO from ClinVar PMID:25741868
- Mcm7: ISO PMID:17394799
- Met: ISO from ClinVar PMID:24728327
- Mitf: ISO from ClinVar PMID:25741868
- Mpo: ISO from ClinVar PMID:15108282
- Msh2: ISO from ClinVar PMID:25741868
- Msh6: ISO from ClinVar PMID:17531815
- mt-Co1: ISO from ClinVar PMID:15647368
- Mthfr: ISO PMID:7990714
- Myh11: ISO from ClinVar PMID:25741868
- Mylk: ISO from ClinVar PMID:25741868
- Nf1: ISO from ClinVar PMID:10712197
- Ngly1: ISO from ClinVar PMID:28492532
- Nhej1: ISO from ClinVar PMID:28492532
- Nlrp12: ISO from ClinVar PMID:28492532
- Nlrp3: ISO from ClinVar PMID:11687797
- Nod2: ISO from ClinVar PMID:11385576
- Notch3 (notch 3): ISO from ClinVar PMID:26467025
- Npr2: ISO from ClinVar PMID:28492532
- Nr1d1 (nuclear receptor subfamily 1, group D, member 1): ISO PMID:1315530
- Nrxn1: ISO from ClinVar PMID:25741868
- Opa3: ISO from ClinVar PMID:25741868
- Opn1sw: ISO from ClinVar PMID:28492532
- Palb2: ISO from ClinVar PMID:25186627
- Pcsk1: ISO PMID:15291740; ISO PMID:16497799
- Pdgfra: ISO from ClinVar PMID:25741868
- Pepd: ISO from ClinVar PMID:12384772
- Pfkm: ISO from ClinVar PMID:25741868
- Plec: ISO from ClinVar PMID:25741868
- Plod3 (procollagen-lysine, 2-oxoglutarate 5-dioxygenase 3): ISO from ClinVar PMID:28492532
- Pms2: ISO from ClinVar PMID:17576681
- Pnkp: ISO from ClinVar PMID:17576681
- Pnpla6: ISO from ClinVar PMID:25741868
- Pold1: ISO from ClinVar PMID:25741868
- Pole: ISO from ClinVar PMID:24033266
- Pon1: ISO from CTD PMID:14678291
- Ppargc1a: ISO PMID:18669938
- Rad50: ISO from ClinVar PMID:16385572
- Rfxank: ISO from ClinVar PMID:28492532
- Rint1: ISO from ClinVar PMID:28492532
- Ryr1: ISO from ClinVar PMID:25741868
- Ryr2: ISO from ClinVar PMID:12459180
- Scn11a: ISO from ClinVar PMID:25741868
- Scn1b: ISO from ClinVar PMID:28492532
- Scn4a: ISO from ClinVar PMID:1310898
- Sdha: ISO from ClinVar PMID:28492532
- Serpina7: ISO PMID:2505856
- Serpine1: ISO PMID:14512089
- Shank3 (SH3 and multiple ankyrin repeat domains 3): ISO from ClinVar PMID:25188300
- Siae: ISO from ClinVar PMID:17576681
- Slc22a5: ISO from ClinVar PMID:15714519
- Slc34a1: ISO PMID:10098486
- Slc39a13: ISO from ClinVar PMID:28492532
- Slc6a8: ISO from ClinVar PMID:25741868
- Slc9a1: ISO PMID:12039959
- Smarcal1: ISO from ClinVar PMID:25741868
- Sod1: ISO from CTD PMID:19914224 | treatment, ISO PMID:22476324
- Sod2: ISO from CTD PMID:19914224
- Spg11: ISO from ClinVar PMID:18079167
- Spink1: ISO from ClinVar PMID:17003641
- St3gal5: ISO from ClinVar PMID:28492532
- Stat1: ISO from ClinVar PMID:28492532
- Stat2: ISO from ClinVar PMID:28492532
- Stk11: ISO PMID:18669938; ISO from ClinVar PMID:24033266
- Stra6: ISO from ClinVar PMID:19839040
- Sucla2: ISO from ClinVar PMID:25741868
- Tert: ISO from ClinVar PMID:28492532
- Thrb: ISO from ClinVar PMID:10710882
- Tmem126b: ISO from ClinVar PMID:25741868
- Triobp: ISO from ClinVar PMID:24033266
- Trnt1 (tRNA nucleotidyl transferase, CCA-adding, 1): ISO from ClinVar PMID:28492532
- Tsc2: ISO from ClinVar PMID:25741868
- Tshr: ISO from CTD PMID:7800007
- Ttr: ISO from ClinVar PMID:10772944
- Ucp3: ISO PMID:17012607
- Ugt1a1: ISO PMID:14620509
- Vim: ISO PMID:17306450
- Whrn: ISO from ClinVar PMID:21569298
- Wrn: ISO from ClinVar PMID:25741868

Genes annotated directly: ISO from ClinVar (18):
- Arid2 (AT-rich interaction domain 2)
- Ash1l (ASH1 like histone lysine methyltransferase)
- Capn3 (calpain 3)
- Chmp2b (charged multivesicular body protein 2B)
- Ddx3x (DEAD box helicase 3, X-linked)
- Eef2 (eukaryotic translation elongation factor 2)
- Gfap (glial fibrillary acidic protein)
- Hspb1 (heat shock protein family B (small) member 1)
- Oxa1l (oxidase assembly 1-like)
- Pnpla3 (patatin-like phospholipase domain containing 3)
- Polg (polymerase (DNA directed), gamma)
- Sash3 (SAM and SH3 domain containing 3)
- Scaf1 (SR-related CTD-associated factor 1)
- Syne4 (spectrin repeat containing, nuclear envelope family member 4)
- Syt12 (synaptotagmin XII)
- Tcf4 (transcription factor 4)
- Utrn (utrophin)
- Zfp469 (zinc finger protein 469)

Further genes annotated to more specific terms (64):
- Adrb2 (adrenergic receptor, beta 2)
- Alpl (alkaline phosphatase, liver/bone/kidney)
- Arid5b (AT-rich interaction domain 5B)
- B3gnt2 (UDP-GlcNAc:betaGal beta-1,3-N-acetylglucosaminyltransferase 2)
- Btnl2 (butyrophilin-like 2)
- C4a (complement C4A)
- C4b (complement C4B)
- Ca1 (carbonic anhydrase 1)
- Cacna1s (calcium channel, voltage-dependent, L type, alpha 1S subunit)
- Ccl2 (C-C motif chemokine ligand 2)
- Cd4 (CD4 antigen)
- Cd40lg (CD40 ligand)
- Ctla4 (cytotoxic T-lymphocyte-associated protein 4)
- Cyp1a1 (cytochrome P450, family 1, subfamily a, polypeptide 1)
- Eng (endoglin)
- Esr2 (estrogen receptor 2 (beta))
- Fas (Fas cell surface death receptor)
- Fkbp1b (FK506 binding protein 1b)
- Gc (vitamin D binding protein)
- Gstp1 (glutathione S-transferase, pi 1)
- H2-Aa (histocompatibility 2, class II antigen A, alpha)
- H2-Eb1 (histocompatibility 2, class II antigen E beta)
- H2-M2 (histocompatibility 2, M region locus 2)
- H2-Q4 (histocompatibility 2, Q region locus 4)
- Icam1 (intercellular adhesion molecule 1)
- Ifih1 (interferon induced with helicase C domain 1)
- Ifng (interferon gamma)
- Igf1 (insulin-like growth factor 1)
- Il13 (interleukin 13)
- Il17a (interleukin 17A)
- Il18 (interleukin 18)
- Il1a (interleukin 1 alpha)
- Il1b (interleukin 1 beta)
- Il1rn (interleukin 1 receptor antagonist)
- Il2 (interleukin 2)
- Il23r (interleukin 23 receptor)
- Il3 (interleukin 3)
- Il4 (interleukin 4)
- Il6 (interleukin 6)
- Il6ra (interleukin 6 receptor, alpha)
- Itgb3 (integrin beta 3)
- Kif1a (kinesin family member 1A)
- Lta (lymphotoxin A)
- mt-Cytb (cytochrome b, mitochondrial)
- Ogg1 (8-oxoguanine DNA-glycosylase 1)
- Pdcd1 (programmed cell death 1)
- Pparg (peroxisome proliferator activated receptor gamma)
- Ptgs2 (prostaglandin-endoperoxide synthase 2)
- Ptpn22 (protein tyrosine phosphatase, non-receptor type 22 (lymphoid))
- Rnaset2a (ribonuclease T2A)
- Rspo4 (R-spondin 4)
- Scd2 (stearoyl-Coenzyme A desaturase 2)
- Stat4 (signal transducer and activator of transcription 4)
- Stat6 (signal transducer and activator of transcription 6)
- Tg (thyroglobulin)
- Tgfb1 (transforming growth factor, beta 1)
- Tnf (tumor necrosis factor)
- Tnfrsf8 (tumor necrosis factor receptor superfamily, member 8)
- Tnfsf8 (tumor necrosis factor (ligand) superfamily, member 8)
- Tpo (thyroid peroxidase)
- Trp53 (transformation related protein 53)
- Tshb (thyroid stimulating hormone, beta subunit)
- Vdr (vitamin D (1,25-dihydroxyvitamin D3) receptor)
- Vegfa (vascular endothelial growth factor A)

Identifier: DOID:7998
Synonyms: hyperthyroid; overactive thyroid; primary hyperthyroidism
Parent terms: is a thyroid gland disease
Child terms with annotated genes: nonautoimmune hyperthyroidism (1); familial gestational hyperthyroidism (1); selective pituitary thyroid hormone resistance (1); Graves' disease (73); thyrotoxicosis (7)
